GO term: oxidoreductase activity, acting on diphenols and related substances as donors
Species: Candida tropicalis MYA-3404
Database: Gene Ontology annotations
Description: Catalysis of an oxidation-reduction (redox) reaction in which a diphenol or related substance acts as a hydrogen or electron donor and reduces a hydrogen or electron acceptor.
Identifier: GO:0016679
Parent terms: is a oxidoreductase activity
Child terms with annotated genes: quinol-cytochrome-c reductase activity (4); oxidoreductase activity, acting on diphenols and related substances as donors, oxygen as acceptor (2)
Aspect: molecular function
Evidence codes: IEA electronic annotation

Genes annotated directly (1):
- RIP1 (ubiquinol--cytochrome-c reductase catalytic subunit): enables, IEA

Further genes annotated to more specific terms (5):
- QCR8 (ubiquinol--cytochrome-c reductase subunit 8)
- AOX1 (Aox1p)
- QCR7 (ubiquinol--cytochrome-c reductase subunit 7)
- QCR9 (ubiquinol--cytochrome-c reductase subunit 9)
- AOX2 (Aox2p)
